ferroxidase activity
Saccharomyces cerevisiae S288C, Gene Ontology annotations

Catalysis of the reaction: 4 Fe2+ + 4 H+ + O2 = 4 Fe3+ + 2 H2O.

Identifier: GO:0004322
Parent terms: is a oxidoreductase activity, acting on metal ions, oxygen as acceptor
Aspect: molecular function
Evidence codes: EXP inferred from experiment; IBA biological aspect of ancestor; IDA direct assay; IEA electronic annotation; IGI genetic interaction; NAS non-traceable author statement

Genes annotated directly (4):
- FET3 (ferroxidase FET3): enables, IDA PMID:14623105; EXP PMID:16230618; IDA PMID:8599111; IDA PMID:9722559; 2 more
- FET5 (ferroxidase FET5): enables, IGI with FET3 PMID:9413439; IBA; IEA
- GMC1 (putative oxidoreductase): enables, IBA
- YFH1 (ferroxidase): enables, IDA PMID:12149269; IDA PMID:12732649; IEA

Complexes and other annotated entities (3):
- FET5-FTH1 high affinity iron exporter complex: enables, IDA PMID:9413439
- FET3-FTR1 high affinity iron permease complex: enables, IDA PMID:16522632
- Mitochondrial NIAUFX iron-sulfur cluster assembly complex: enables, NAS PMID:34199378
